Gliosarcoma
Homo sapiens, Harmonizome dataset DisGeNET Gene-Disease Associations

Link: https://www.disgenet.org/browser/0/1/0/C0206726
Set type: disease
Association: gene-disease associations curated from genetic association studies
Measurement: genetic association by data aggregation from genome-wide association and other genetic association studies

Genes (76):
ABCA4, ADAM17, AIF1, AIFM1, AKT1, BRAF, CCK, CCKBR, CCL2, CD70, CDK4, CDKN2A, CTNNB1, CYP2B6, CYP2C18, CYP3A4, DCK, DCTN6, EGF, EGFR, ESR1, FGFR1, FGFR3, FREM2, GFAP,
GJA1, GNA12, H3-3A, H3-3B, HGF, IDH1, IDH2, IFI27, IL13, IL2, KIT, KITLG, LHFPL6, LZTR1, MDM2, MGMT, MMP9, NFKBIA, PDGFA, PDGFRA, PIK3CA, PIK3CB, PIK3CD, PIK3CG, PLAU,
POR, PPARG, PPIG, PROM1, PSMD9, PTEN, PTGS1, PTGS2, RB1, SEPTIN14, SOX2, STOML3, TACC1, TACC3, TFPI, TICAM2, TMED7, TMED7-TICAM2, TNFRSF12A, TNFRSF6B, TP53, TSPO, TTC4, URI1, VEGFA,
ZNRD2
